TBCC (Homo sapiens): relations recorded in MSigDB transcription factor motif sets

TBCC has its expression controlled by DDIT3; ELK1; ETS1; FOXF2; FOXJ1; FOXO1; FOXO4; GABPA; GABPB1; GABPB2; GCM1; GTF2A1; GTF2A2; IRF1; LEF1; MAZ; MYOD1; NR1H4; PAX2; PAX4; PDX1; PTF1A; REPIN1; RREB1; RXRA.
TBCC has its expression controlled by SP1; SP3; SPI1; SPZ1; SREBF1; TCF3; TEF; ZEB1.